# hsa-miR-7-2-3p

Organism: Homo sapiens
Source: DIANA-TarBase v9

Targets supported by HITS-CLIP (36):
ERC2, DOCK10, FOXP1, ADAM22, DARS1, NTM, MTDH, MSI2, UBE2V2, CPEB4, NLGN1, TOP2B, CCDC186, NDUFAF7, ASDURF, AP1G1, UBE3C, TTC7B, IVNS1ABP, NUTF2, QTMAN, RALGDS, ASNSD1, USP24, LRP2,
UBR3, TALDO1, DDX3Y, GABRG2, ATP6V1A, OGA, VPS11, RCN2, ADGRL3, PSMD14, KLF12
